NBR1 (Homo sapiens): relations recorded in curated interaction databases

NBR1 interacts with AARS1 (BioGRID) [PMID 33545068]; AARSD1 (BioGRID) [PMID 33545068]; AATF (BioGRID) [PMID 31363146]; ACAD10 (BioGRID) [PMID 36184612]; ACAT1 (BioGRID) [PMID 33545068]; ACBD5 (BioGRID) [PMID 34079125]; ACTG1 (BioGRID) [PMID 33545068]; ACTR2 (BioGRID) [PMID 33545068]; AHCY (BioGRID) [PMID 33545068]; AIFM1 (BioGRID) [PMID 33545068]; AIP (BioGRID) [PMID 33545068]; ALDH18A1 (BioGRID) [PMID 33545068]; ALDH9A1 (BioGRID) [PMID 33545068]; ALPI (BioGRID) [PMID 33545068]; ALPP (BioGRID) [PMID 33545068]; AMOT (BioGRID) [PMID 34079125]; ANK2 (IntAct) [PMID 24879152]; ANKZF1 (BioGRID) [PMID 33545068]; ANLN (BioGRID) [PMID 33545068]; ANXA1 (BioGRID) [PMID 33523920]; ARF4 (BioGRID) [PMID 33545068]; ARHGAP18 (BioGRID) [PMID 35271311]; ARHGDIA (BioGRID) [PMID 33545068]; ATF1 (BioGRID) [PMID 33545068]; ATG16L1 (BioGRID) [PMID 37689310].
NBR1 interacts with ATG9A (BioGRID) [PMID 33545068]; ATP5IF1 (BioGRID) [PMID 33961781]; ATP6V1A (BioGRID) [PMID 33545068]; ATXN1L (BioGRID) [PMID 16713569]; AXIN1 (BioGRID) [PMID 26871637]; B3GAT1 (BioGRID) [PMID 34079125]; BIRC3 (BioGRID) [PMID 30948266]; BTF3 (BioGRID) [PMID 33545068]; C1orf35 (BioGRID) [PMID 33545068]; CACYBP (BioGRID) [PMID 33545068]; CAD (BioGRID) [PMID 33545068]; CALCOCO1 (BioGRID) [PMID 33545068]; CALCOCO2 (BioGRID) [PMID 33545068]; CALM1 (BioGRID) [PMID 15840729]; CALM2 (BioGRID) [PMID 15840729]; CALM3 (BioGRID) [PMID 15840729]; CAPRIN1 (BioGRID) [PMID 33545068]; CARS1 (BioGRID) [PMID 33545068]; CAV1 (BioGRID) [PMID 34079125]; CAVIN1 (BioGRID) [PMID 33545068]; CCNO (BioGRID) [PMID 33961781]; CCPG1 (BioGRID) [PMID 33545068]; CCT2 (BioGRID) [PMID 33545068]; CCT4 (BioGRID) [PMID 33545068]; CCT5 (BioGRID) [PMID 33545068].
NBR1 interacts with CDC123 (BioGRID) [PMID 33545068]; CDC27 (BioGRID) [PMID 33545068]; CDKN2A (BioGRID) [PMID 33545068]; CEBPG (BioGRID) [PMID 33961781]; CEP135 (IntAct/BioGRID) [PMID 26638075, 34079125]; CEP55 (BioGRID) [PMID 21909099]; CFL1 (BioGRID) [PMID 33545068]; CFTR (IntAct) [PMID 36012204]; CHUK (BioGRID) [PMID 33523920]; CIB1 (BioGRID/HPRD) [PMID 11856312]; CIR1 (BioGRID) [PMID 33545068]; CKAP4 (BioGRID) [PMID 33545068]; CKB (BioGRID) [PMID 33545068]; CLEC4D (BioGRID) [PMID 34709727]; CLTA (BioGRID) [PMID 35271311]; CLTC (BioGRID) [PMID 33545068]; CNOT9 (BioGRID) [PMID 29395067]; COP1 (BioGRID) [PMID 37689310]; CORO6 (IntAct/BioGRID) [PMID 28514442, 33961781]; CRTAP (BioGRID) [PMID 33545068]; CSDE1 (BioGRID) [PMID 33545068]; CSNK1E (BioGRID) [PMID 33226137]; CSTB (BioGRID) [PMID 33545068]; CTNNA2 (BioGRID) [PMID 33545068]; CTU2 (BioGRID) [PMID 33545068].
NBR1 interacts with CYP2C9 (BioGRID) [PMID 34079125]; DCAF15 (BioGRID) [PMID 31452512]; DDX17 (BioGRID) [PMID 33545068]; DDX23 (BioGRID) [PMID 33226137]; DDX3X (BioGRID) [PMID 33545068]; DDX5 (BioGRID) [PMID 33545068]; DHFR2 (BioGRID) [PMID 34079125]; DHX30 (BioGRID) [PMID 33545068]; DIDO1 (BioGRID) [PMID 33545068]; DIRAS3 (BioGRID) [PMID 34079125]; DNAAF5 (BioGRID) [PMID 33545068]; DNAJB4 (BioGRID) [PMID 33957083]; DNM1L (BioGRID) [PMID 33545068]; DPF2 (BioGRID) [PMID 28533407]; DSG2 (BioGRID) [PMID 33545068]; DSP (BioGRID) [PMID 33545068]; DST (BioGRID) [PMID 33226137, 33545068]; DUSP16 (BioGRID) [PMID 33961781]; DYNC1H1 (BioGRID) [PMID 33545068]; E2F1 (BIND) [PMID 12808131]; EBNA1BP2 (BioGRID) [PMID 33545068]; EDDM3B (BioGRID) [PMID 33961781]; EED (BioGRID) [PMID 33226137]; EEF1D (BioGRID) [PMID 33545068]; EFTUD2 (BioGRID) [PMID 28515276].
NBR1 interacts with EIF4A1 (BioGRID) [PMID 33545068]; EIF5 (BioGRID) [PMID 33545068]; EPPK1 (BioGRID) [PMID 33545068]; EXD2 (BioGRID) [PMID 32877691]; EXOSC1 (BioGRID) [PMID 33226137]; FASN (BioGRID) [PMID 33545068]; FEZ1 (BioGRID/HPRD) [PMID 11856312]; FKBP4 (BioGRID) [PMID 33545068]; FLNA (BioGRID) [PMID 33545068]; FTL (BioGRID) [PMID 33545068]; FUS (BioGRID) [PMID 33545068]; FXR2 (BioGRID) [PMID 33545068]; G3BP1 (BioGRID) [PMID 36692217]; G6PD (BioGRID) [PMID 33545068]; GABARAP (IntAct/BioGRID) [PMID 19250911, 20562859, 24879152]; GABARAPL1 (IntAct/BioGRID) [PMID 19250911, 20562859]; GABARAPL2 (IntAct/BioGRID) [PMID 19250911, 20562859, 33545068]; GAK (BioGRID) [PMID 33545068]; GAPDH (BioGRID) [PMID 33545068]; GCDH (BioGRID) [PMID 33545068]; GIPC1 (BioGRID) [PMID 33545068]; GJD3 (BioGRID) [PMID 34079125]; GLRX (BioGRID) [PMID 33545068]; GLS (BioGRID) [PMID 33545068]; GMPS (BioGRID) [PMID 33545068].
NBR1 interacts with GNAI3 (BioGRID) [PMID 33545068]; GOLGA1 (BioGRID) [PMID 34079125]; GOT2 (BioGRID) [PMID 33545068]; GRB2 (BioGRID) [PMID 33545068]; GSK3A (IntAct/BioGRID) [PMID 20368287, 24879152, 30824926, 33961781, 36779422]; GSK3B (IntAct/BioGRID) [PMID 24879152, 29568061, 36779422]; GSTM3 (BioGRID) [PMID 33545068]; GSTP1 (BioGRID) [PMID 33545068]; GTSE1 (IntAct/BioGRID) [PMID 26496610]; HACL1 (BioGRID) [PMID 33545068]; HAP1 (BioGRID) [PMID 33961781]; HAX1 (BioGRID) [PMID 32877691]; HBS1L (BioGRID) [PMID 33226137, 33545068]; HGH1 (BioGRID) [PMID 33545068]; HLA-A (BioGRID) [PMID 33545068]; HNF1A (BIND) [PMID 14988562]; HNF4A (BIND) [PMID 14988562]; HNRNPL (BioGRID) [PMID 28611215]; HPRT1 (BioGRID) [PMID 33545068]; HSP90AB1 (BioGRID) [PMID 33545068]; HSP90AB4P (BioGRID) [PMID 33545068]; HSPA8 (BioGRID) [PMID 33545068]; HSPH1 (BioGRID) [PMID 33545068]; HTT (IntAct/BioGRID) [PMID 20417604]; IFITM1 (BioGRID) [PMID 34709727].
NBR1 interacts with IGF2R (BioGRID) [PMID 33545068]; IGFBP3 (BioGRID) [PMID 33961781]; IKBKB (BioGRID) [PMID 29474632]; IMPDH2 (BioGRID) [PMID 34079125]; IPO5 (BioGRID) [PMID 33545068]; IPO7 (BioGRID) [PMID 33545068]; IRF3 (BioGRID) [PMID 35914352]; ISG15 (BioGRID) [PMID 33545068]; ITSN2 (BioGRID) [PMID 22558309]; JUN (IntAct/BioGRID) [PMID 25609649]; JUNB (IntAct/BioGRID) [PMID 28514442, 33961781]; JUP (BioGRID) [PMID 33545068]; KEAP1 (BioGRID) [PMID 30126895, 33545068]; KPNA2 (BioGRID) [PMID 33545068]; KPNB1 (BioGRID) [PMID 33545068]; KRT18 (BioGRID) [PMID 33545068]; KRT8 (BioGRID) [PMID 34079125]; LAMTOR3 (IntAct) [PMID 19427866]; LARP4 (BioGRID) [PMID 33545068]; LBR (BioGRID) [PMID 33226137, 33545068]; LGALS1 (BioGRID) [PMID 33545068]; LGR5 (BioGRID) [PMID 33961781]; LMBR1L (BioGRID) [PMID 31073040]; LPL (BioGRID) [PMID 33545068]; LRPPRC (BioGRID) [PMID 33545068].
NBR1 interacts with LTBR (IntAct/BioGRID) [PMID 26186194, 28514442]; LY86 (BioGRID) [PMID 33961781]; LYPD4 (IntAct/BioGRID) [PMID 28514442]; LYPLAL1 (BioGRID) [PMID 33545068]; MACF1 (BioGRID) [PMID 33545068]; MAP1LC3A (IntAct/BioGRID) [PMID 19250911, 19427866, 21935636]; MAP1LC3B (IntAct/BioGRID) [PMID 19250911, 20562859, 24879152, 29149599, 31857374, 33545068]; MAP1LC3C (IntAct/BioGRID) [PMID 19250911, 20562859]; MAP2K4 (BioGRID) [PMID 25043814]; MAP3K3 (BioGRID) [PMID 25043814]; MAP7 (BioGRID) [PMID 33961781]; MAPRE1 (BioGRID) [PMID 33545068]; MARCHF5 (BioGRID) [PMID 32877691]; MAVS (BioGRID) [PMID 33577621]; MAX (BIND) [PMID 12808131]; MCM2 (BioGRID) [PMID 33545068]; METAP1 (IntAct/BioGRID) [PMID 32296183]; MEX3B (BioGRID) [PMID 29395067]; MFN2 (BioGRID) [PMID 32877691]; MKI67 (BioGRID) [PMID 33545068]; MLEC (BioGRID) [PMID 33545068]; MLST8 (BioGRID) [PMID 33545068]; MORF4L1 (BioGRID) [PMID 33545068]; MORF4L2 (BioGRID) [PMID 33545068]; MRPL3 (BioGRID) [PMID 33545068].
NBR1 interacts with MRPL41 (IntAct/BioGRID) [PMID 28514442, 33961781]; MRPS11 (BioGRID) [PMID 33545068]; MRPS18B (BioGRID) [PMID 33226137]; MT-CO2 (BioGRID) [PMID 33545068]; MTCH1 (BioGRID) [PMID 32877691]; MTHFD1 (BioGRID) [PMID 33545068]; MTHFD1L (BioGRID) [PMID 33545068]; MTMR6 (BioGRID) [PMID 33545068]; MYBBP1A (BioGRID) [PMID 33226137]; MYC (BIND) [PMID 12808131]; MYCBP2 (BioGRID) [PMID 33545068]; MYOF (BioGRID) [PMID 33545068]; NAA30 (BioGRID) [PMID 33545068]; NADK2 (BioGRID) [PMID 33545068]; NCOA4 (BioGRID) [PMID 33545068]; NCOR1 (BioGRID) [PMID 33545068]; NDFIP1 (BioGRID) [PMID 33545068]; NDUFS1 (BioGRID) [PMID 33545068]; NEDD4L (BioGRID) [PMID 33545068]; NELFE (BioGRID) [PMID 33545068]; NIPSNAP1 (BioGRID) [PMID 33226137, 33545068]; NIPSNAP2 (BioGRID) [PMID 33226137]; NME2 (BioGRID) [PMID 33545068]; NRSN1 (BioGRID) [PMID 33961781]; NUFIP2 (BioGRID) [PMID 33545068].
NBR1 interacts with OCIAD1 (BioGRID) [PMID 32877691]; ONECUT1 (BIND) [PMID 14988562]; OPTN (BioGRID) [PMID 33545068]; OSBPL8 (BioGRID) [PMID 33545068]; OTUB1 (BioGRID) [PMID 33545068]; PAICS (BioGRID) [PMID 33545068]; PAIP1 (BioGRID) [PMID 33545068]; PARN (BioGRID) [PMID 33226137]; PCBP1 (BioGRID) [PMID 33545068]; PDCD6 (BioGRID) [PMID 33545068]; PELP1 (BioGRID) [PMID 33545068]; PES1 (BioGRID) [PMID 33545068]; PFKP (BioGRID) [PMID 33545068]; PHF5A (BioGRID) [PMID 33545068]; PHGDH (BioGRID) [PMID 33545068]; PHLPP1 (BioGRID) [PMID 33397691]; PLD3 (BioGRID) [PMID 33545068]; PLOD3 (BioGRID) [PMID 33545068]; PLS3 (BioGRID) [PMID 33545068]; POP1 (BioGRID) [PMID 33545068]; PPIG (BioGRID) [PMID 33226137]; PREP (BioGRID) [PMID 33545068]; PRKACA (BioGRID) [PMID 33545068]; PRKAR1A (BioGRID) [PMID 33545068]; PRKCI (BioGRID) [PMID 33545068].
NBR1 interacts with PSIP1 (BioGRID) [PMID 33226137]; PSMA1 (BioGRID) [PMID 33545068]; PSMA4 (BioGRID) [PMID 33545068]; PSMC1 (BioGRID) [PMID 33545068]; PSMC2 (BioGRID) [PMID 33545068]; PSMD12 (BioGRID) [PMID 33545068]; PSMD2 (BioGRID) [PMID 33545068]; PSME2 (BioGRID) [PMID 33545068]; PSMG1 (BioGRID) [PMID 33545068]; PTGES3L-AARSD1 (BioGRID) [PMID 33545068]; PTPA (BioGRID) [PMID 33545068]; PXMP2 (BioGRID) [PMID 34079125]; RAB13 (BioGRID) [PMID 33545068]; RAB14 (BioGRID) [PMID 33545068]; RAB18 (BioGRID) [PMID 33545068]; RAB1B (BioGRID) [PMID 33545068]; RAB5C (BioGRID) [PMID 33545068]; RAB7A (BioGRID) [PMID 33545068]; RACK1 (BioGRID) [PMID 33545068]; RAI14 (BioGRID) [PMID 33545068]; RB1CC1 (BioGRID) [PMID 33545068, 34226595, 34471133]; RBBP6 (BioGRID) [PMID 33545068]; RBMS1 (BioGRID) [PMID 33226137]; RBMX (BioGRID) [PMID 33545068]; RETSAT (BioGRID) [PMID 33545068].
NBR1 interacts with RFC2 (BioGRID) [PMID 33545068]; RGS9BP (BioGRID) [PMID 33961781]; RHOA (BioGRID) [PMID 33545068]; RIPK1 (IntAct/BioGRID) [PMID 32707033]; RNF149 (BioGRID) [PMID 33961781]; RNF43 (BioGRID) [PMID 34702444]; RNPEP (BioGRID) [PMID 33545068]; RO60 (BioGRID) [PMID 33226137, 33961781]; RP9 (BioGRID) [PMID 33545068]; RPL3 (BioGRID) [PMID 33545068]; RPL7A (BioGRID) [PMID 33545068]; RPS24 (BioGRID) [PMID 33545068]; RPSA (BioGRID) [PMID 33545068]; RRM1 (BioGRID) [PMID 33545068]; RRP36 (BioGRID) [PMID 33226137]; RSRC2 (BioGRID) [PMID 33226137]; S100A10 (BioGRID) [PMID 33545068]; SAR1B (BioGRID) [PMID 33545068]; SCARB1 (BioGRID) [PMID 33545068]; SCGN (IntAct/BioGRID) [PMID 26186194, 28514442, 33961781]; SDC4 (BioGRID) [PMID 33545068]; SEC23B (BioGRID) [PMID 33545068]; SEC24B (BioGRID) [PMID 33545068]; SEC62 (BioGRID) [PMID 33545068]; SEPTIN11 (BioGRID) [PMID 33545068].
NBR1 interacts with SLC25A10 (BioGRID) [PMID 33545068]; SLC25A12 (BioGRID) [PMID 33226137]; SLC25A13 (BioGRID) [PMID 33226137]; SLC66A1LP (BioGRID) [PMID 33961781]; SMARCAD1 (BioGRID) [PMID 33545068]; SMCHD1 (BioGRID) [PMID 33545068]; SNAPC4 (BioGRID) [PMID 33961781]; SNRPA (BioGRID) [PMID 33545068]; SNX6 (BioGRID) [PMID 33545068]; SOD1 (IntAct) [PMID 21252941]; SPART (BioGRID) [PMID 33545068]; SPECC1 (BioGRID) [PMID 33545068]; SPPL2B (IntAct/BioGRID) [PMID 28514442, 33961781]; SPR (BioGRID) [PMID 33545068]; SPRED2 (BioGRID) [PMID 19822672, 30771306]; SPTAN1 (BioGRID) [PMID 33545068]; SQSTM1 (IntAct/BioGRID/HPRD) [PMID 12813044, 15802564, 16861740, 19250911, 20562859, 20808283 and 12 more]; SSH3 (IntAct/BioGRID) [PMID 27880917]; ST13P5 (BioGRID) [PMID 33545068]; STIP1 (BioGRID) [PMID 33545068]; STX4 (BioGRID) [PMID 34079125]; SUMO1 (BioGRID) [PMID 33545068]; SYNE3 (BioGRID) [PMID 34079125]; SYNGR2 (BioGRID) [PMID 33545068]; SYT4 (IntAct/BioGRID) [PMID 25416956, 32296183].
NBR1 interacts with TAB3 (BioGRID) [PMID 31903660]; TAF1 (BIND) [PMID 12808131]; TAX1BP1 (BioGRID) [PMID 31723608, 33226137, 33545068]; TBC1D13 (BioGRID) [PMID 33545068]; TBC1D15 (BioGRID) [PMID 33545068]; TBK1 (BioGRID) [PMID 33545068]; TBL3 (BioGRID) [PMID 33545068]; TCOF1 (BioGRID) [PMID 33545068]; TFRC (BioGRID) [PMID 33545068]; THEM5 (BioGRID) [PMID 33961781]; TMEM160 (BioGRID) [PMID 33545068]; TMEM31 (BioGRID) [PMID 33961781]; TMEM74 (BioGRID) [PMID 33961781]; TNIP1 (IntAct/BioGRID) [PMID 30561431, 33545068]; TNK2 (BioGRID) [PMID 24413169]; TOLLIP (IntAct/BioGRID) [PMID 25042851, 33545068]; TP53 (BioGRID) [PMID 32807901]; TRIM21 (BioGRID) [PMID 36692217]; TRIM37 (BioGRID) [PMID 32908313]; TRIM65 (BioGRID) [PMID 33545068]; TRIP13 (BioGRID) [PMID 33545068]; TRRAP (BioGRID) [PMID 33545068]; TTN (BIND/BioGRID/HPRD) [PMID 15802564, 33545068]; TUBB (BioGRID) [PMID 33545068]; TYSND1 (BioGRID) [PMID 33545068].
NBR1 interacts with UBB (IntAct) [PMID 19250911]; UBC (IntAct/BioGRID) [PMID 19250911, 19427866, 23649778, 24692539, 24879152, 28190767 and 2 more]; UBE2D2 (BioGRID) [PMID 28322253]; UBE2D3 (BioGRID) [PMID 28322253]; UBQLN2 (BioGRID) [PMID 33277362]; UBR4 (BioGRID) [PMID 33545068]; ULK1 (BioGRID) [PMID 33545068]; UQCRC1 (BioGRID) [PMID 33545068]; UQCRC2 (BioGRID) [PMID 33545068]; USP24 (BioGRID) [PMID 33545068]; USP8 (IntAct/BioGRID) [PMID 19427866]; VANGL1 (BioGRID) [PMID 33545068]; VAPA (BioGRID) [PMID 33226137]; VAPB (IntAct/BioGRID) [PMID 26186194, 28514442, 33961781]; VASP (BioGRID) [PMID 34079125]; VCP (BioGRID) [PMID 33545068]; VIRMA (BioGRID) [PMID 29507755]; VTA1 (IntAct/BioGRID/HPRD) [PMID 16189514]; WDR6 (BioGRID) [PMID 33226137]; YBX1 (BioGRID) [PMID 33545068]; YTHDF2 (BioGRID) [PMID 33545068]; YWHAE (BioGRID) [PMID 33545068]; YWHAG (BioGRID) [PMID 33545068]; ZCCHC10 (BioGRID) [PMID 33961781]; ZNF160 (BioGRID) [PMID 33226137].
NBR1 interacts with ZNF787 (BioGRID) [PMID 33545068]; ZYX (BioGRID) [PMID 34079125].
NBR1 is in a complex with MAP2K4 (CORUM) [PMID 25043814]; MAP3K3 (CORUM) [PMID 25043814].